Movement Disorders
Homo sapiens, DisGeNET, all sources

UMLS: C0026650
Class: Disease or Syndrome

Score 0.3 or more (29):
GNAO1, PRRT2, HTT, SCN1A, DRD2, DRD3, FTL, FOLR1, OPRM1, MICU1, ACHE, ADORA2A, CACNA1B, CNR1, CRH, DRD1, FOSB, NRG1, PDYN, ATXN7, SLC12A2, VAMP2, XK, UTS2, ARC,
TSEN34, TSEN2, TET3, TSEN54

Score 0.1 to 0.3 (195):
EFNB3, SLC2A1, ADCY5, LRRK2, ATP1A3, FOXG1, SCN8A, CP, GRIN1, KCTD7, DDX3X, GBA1, KCNQ2, MECP2, MYO5A, SPAST, STXBP1, TH, NKX2-1, PLPBP, RHOBTB2, FLVCR1, ATL1, ATP8A2, TBC1D24,
ASXL1, ACO2, ADAR, ATM, ATP1A2, ALDH7A1, ATRX, KIF1A, BCS1L, BRAF, BRCA2, CACNA1A, CACNA1D, CAMK2A, CAMK2B, CBL, CCND2, CDKN2A, LYST, CLTC, COL4A1, CSF1R, CSTB, CTBP1, CTNNB1,
CTNND2, CYP21A2, DHCR7, DLG3, SARDH, DNMT3A, DOCK3, SLC26A2, TOR1A, EP300, CLN8, EYA4, ERCC6, FLG, FUS, G6PD, GABRB3, GJA1, GJB1, GRIA4, HSD17B10, HARS1, HEXA, HPRT1, ITPR1,
KCNA2, KCNN2, LETM1, MAN2B1, MEF2C, KMT2A, MPZ, MT-ND5, NR4A2, MT-TF, MT-TH, MT-TK, MT-TL1, MT-TP, MT-TQ, MT-TS1, MT-TS2, NFIA, NPC1, OGDH, OPA1, PAX6, PDE6A, PDHA1, SERPINA1,
PMM2, PPT1, PRNP, PSAP, PTEN, PURA, RARB, RYR1, SGSH, SLC2A3, SMARCA2, SNCA, SON, SPG7, CDKL5, SURF1, SYT1, TCF4, TCF20, UBE3A, NSD2, NELFA, TUBA1A, ALDH5A1, KMT2D,
GAN, KDM5C, SMC1A, CUL4B, OFD1, CASK, SYNGAP1, CCN6, HDAC3, EIF2B5, AP4M1, ADGRG1, GABBR2, KMT2B, TELO2, TUBB4A, ZBTB18, CTCF, WDR45, PNKP, NTNG1, TRAK1, SETX, EMC1, POGZ,
PMPCA, EXOC6B, SATB2, MED13L, ADNP, ZFYVE26, RBFOX2, PIGN, MMACHC, SACS, HIKESHI, CHD7, NGLY1, ZC4H2, MCCC1, MRPS22, GJC2, VARS2, GATAD2B, ARID1B, ZNF335, MCCC2, TMPRSS3, SLC52A2, SH3TC2,
NUBPL, GPT2, TMEM67, PGAP3, STX1B, RAB39B, NDUFAF6, PTCHD1, VPS13B, C11orf65, POLR3H, RICTOR, EBF3, SLC13A5, LAMA1, CTBP1-AS, CCDST, EMC1-AS1, SCN1A-AS1, SNHG14

Score below 0.1, mostly text-mined (138):
GCH1, FMR1, PANK2, MAPT, SLC6A3, SGCE, LRP2, MCF2L, CYP2D6, IREB2, PINK1, POLG, SCN2A, THAP1, RLS1, COL6A3, GNAL, IGFALS, ATXN3, CCL2, SLC18A2, SOD1, TAF1, PDE8B, LGI1,
SLC39A14, VPS13D, FA2H, ARX, C9orf72, AFP, ATP7B, CHRNA4, CSF2, CTSK, CYP1A2, CYP3A4, DDC, CYB5R3, NQO1, ELK3, STOM, EPHB1, EPHB2, ETM2, FGF14, FOLR2, GABRA2, GABRG2, GAP43,
GCDH, GDNF, GLUD1, GLUL, GRIA2, GRN, GRIN2A, GRIN2B, GRM2, HNMT, HTR2A, HTR2C, KCNJ6, KCNMA1, LAMC2, LTB, MCL1, MOG, NRTN, NR4A2, PAFAH1B1, PDC, PDGFRB, PLA2G1B, MAPK1,
RAD51, RBBP6, REST, RGS2, SGCA, SLC6A2, SMS, SNCB, SNCG, TXN, YWHAE, YWHAZ, PRKRA, SUCLA2, SLC6A5, XPR1, ECEL1, ATG5, GOSR2, BCAP31, STUB1, ARFGEF2, PDE10A, LILRB1, PARK7,
UNC13A, VPS13A, SIRT3, SF3B1, PNKD, CNTNAP2, HTRA2, RNF216, TET2, VPS13C, CWF19L1, ASIC4, SOX6, ZNF415, PDSS2, GOPC, JPH3, KCNT1, ALS2, NIF3L1, TRAPPC11, ANO3, SIL1, CARS2, OPA3,
DNAJC5, PPP1R1B, PTPN5, LINGO1, MTRFR, FOXP2, FTMT, NAXE, TTBK2, PLB1, IGLON5, ATXN8, PARK16
